Organism: Mus musculus
Source: DoRothEA, low-confidence levels D and E
Confidence scale: A (highest, curated) to E (lowest, predicted from motifs or co-expression)

Confidence E, positive mode of regulation (777):
Dock9, Tesk2, Klk1b16, Wwc1, Ppfibp2, Pak1ip1, Nop14, Adgrd1, Katnbl1, Or8h10, Lsmem1, Plxdc2, Ndufs1, Phf1, Plekhh2, Cyp4a10, Slc9a4, Arhgef6, Cpne1, Vcp, Mss51, Psmb2, Fbxo42, Gapvd1, Eif3a,
Kat2a, Atp5f1a, Rnf166, Or10w1, Thoc1, Dgka, Srgap2, Esrrg, Sdhb, Myo5c, Ccdc14, Tmem236, Hspa9, Rbm6, Pcsk5, Irf3, Clec2h, Ezh1, Flnb, Sema3d, Tial1, Mtmr11, Prpsap1, St13, Mib2,
Ece1, Nip7, Fkbp1b, Prrt2, Slc44a2, Lysmd3, Abcd4, Coa7, Zfp346, Spdl1, Ank3, Fbln2, Srcin1, Ostc, Sgpp2, Ppm1m, Nrbf2, Sart3, Tmem185b, Kif3a, Tulp3, Slamf1, Mrps16, Ndufa6, Taz,
Tsc22d4, Purg, Slu7, Nusap1, Ddx28, Or4b13, Slc15a5, Gsap, Zfp647, Tmem63a, Nucleolin, Tm4sf20, Tuba1c, Lmo7, P3h1, Lancl2, Pknox2, Ccdc88b, Pcnx2, Etv1, Psmc2, Naalad2, Cd72, Cox10, Layn,
Ppm1g, Afg3l2, Slc26a4, Ran, Tctn2, Tmem91, Hspa4, Elovl7, Atxn3, Pdss1, Mxra8, Or5t17, Atg16l2, Necap2, Cyp4a30b, Gpr108, Gsk3b, Gab3, Tdrp, Iars1, Rnf17, Ghitm, Klc1, Nsd3, Zfp512,
Fxyd2, Stk38, Acat1, Wdr33, Anxa7, Gtf2f2, Zer1, Acbd5, Pnisr, Ftmt, Spata18, Gramd4, Ddx1, Pard3, Gfm1, P2rx7, Nars1, Zfp248, Vat1, Asic4, Tmem67, Morc4, Hvcn1, Macf1, E2f5,
Atxn1, Arap1, Slc6a2, Uqcrfs1, Nfatc4, Napb, Tnnt3, Ikbke, Agtr1b, Zfp553, Mbl2, Abca7, Phf21a, Tshz2, Glg1, Mrps23, Echdc2, Trmt2b, Anks3, Saa4, Slco5a1, Zfp711, Bglap2, Xrcc6, Fgf4,
Or5t5, Ppef2, Ptpn3, Ankrd23, Or8h8, Mtch2, Pld2, Lrrc59, Polm, Nlrp1a, Prss45, Eda2r, Zfp692, Capza3, Map3k12, Cbln3, Ccdc43, Fastkd5, Siral2, Stard3, N4bp2l1, Cenpt, Mrpl15, Clk3, Stx16,
Phb1, Nfrkb, Akap1, Rubcn, Rbm5, Mroh6, Mapkap1, Sulf1, Thap3, Slc46a3, Aifm1, Ccr3, Elmo1, Hydin, Mfn2, Xrn2, Gbp2b, Usp35, Plagl1, Mrps17, Chkb, Shfl, Gria2, Ogfr, Slc23a3,
Ifi214, Med15, Fam111a, Rdh16, Glrx5, Tepsin, Safb, Cep164, Igip, Mrpl47, Ccdc47, Sycp2, Ksr1, Mrps5, Sarnp, Mus81, Atxn2, Ndufb9, Cyp4a31, Klk1b21, Rgs3, Kansl1, Klrk1, Tiam2, Strap,
Zfp719, Cpa2, Gzmk, Mettl22, Slc26a11, Plscr4, Fam120b, Rassf1, Tubg2, Gdpd5, Klk1b5, Ccdc146, Eno2, Klk1b26, Crmp1, Rnaset2b, Mospd3, Rdh9, Agap3, Cd247, Osbpl10, Tgfbi, Irf4, Btbd9, 2900026A02Rik,
Sgms1, Rdh19, Efhc1, Hbq1a, Ndufa9, Gdpd3, Krtap5-2, Mtmr7, Vamp1, Mff, Plxna3, Klk1b11, Atp2b4, Plxdc1, Donson, Dolk, Pou6f1, Vash2, Mef2b, Pagr1b, Tars1, Rdh16f1, Nipal2, Klri2, Luc7l3,
Cyp27a1, Mapk3, Tnfrsf14, Gabrb3, Ankrd28, Nphp3, Rnf220, Acd, Ccng2, Naa20, Osbpl7, Ccdc120, Srfbp1, Bnc2, Il1b, Eif4g1, Pabpc1l, Pde12, Rhd, Mex3b, Arglu1, Adamts10, Nisch, Evl, P2ry1,
Phf11d, D17H6S53E, Morc3, Zfp90, Eef1akmt3, Mccc2, Cntrob, Ccn4, Ncoa4, Rps27rt, Timm17a, Tubb4b, Dnttip2, Zbtb25, St8sia1, Dhps, Akt2, Nit1, Atp1a1, Mast2, Spats2, Osbp, Wdr59, Ypel4, Urb2,
Nufip1, Phf11a, Clp1, Dis3l2, Lrp2bp, Tcirg1, Rreb1, Fyb1, Myo5a, Pgam5, Tfap2e, Map2k7, Aass, Zmym3, Tln2, Rasa2, Bend6, Tmcc2, Naaladl1, Slc45a2, Arhgef1, Sdc2, Sfi1, Or8h9, Wdr27,
Lpar6, Gabarapl2, Plcz1, AW551984, Or10g7, Trim38, Lpcat3, Opa3, Sacs, Egf, Fat3, Rara, Vsx2, Plin2, Naxd, Kcnip2, Cc2d1a, Slc20a2, Klk1b27, Clec2i, Mdk, Riox1, Fbxl20, Fmnl3, Or4b1d,
Kif18b, Cnot10, Selenot, Papln, Eif2s1, Lrrc37a, Smim12, Klri1, Txndc9, Utp3, Arid1a, Ogdh, Cers2, Slc25a28, Eps8l2, Prr14, Gatad2b, Ptrh2, Plekhg5, Or5t9, Prep, Hap1, Psme4, Snx27, Inpp5d,
Crtc2, Zfand2a, Rasl10b, Gabbr1, Cfi, Ercc5, Necab2, Snx33, Or10g9, Traf1, Gramd2b, Ap1g2, Bglap, B020011L13Rik, Thbs3, Narf, Cbfa2t2, Cfap97, Dnmt3a, Or10w3, Calcoco1, Tex29, Shf, Clec2g, Tbx6,
Ufsp1, Smg9, Ankzf1, Hsd17b13, Plcg1, Arhgef7, Ltbp3, Clk1, Cyp4a32, Pop1, Psmd1, Jmjd6, Lpcat4, Pno1, Dkk4, Mink1, Or4b1, Clec2e, Rdh1, Or8h7, Fen1, Pon3, Klrd1, Zfand2b, Dvl2,
Ms4a14, Fam185a, Ddb2, Kctd13, Or4b12, Stat2, Klre1, Srpra, Pop4, Utp4, Pomgnt1, Ankrd10, Stat6, Lrsam1, Bdh1, Tnk2, Abcc9, Nlrp1b, Rassf3, Pagr1a, Mms19, Cyhr1, Rnf217, Tas2r120, Clec1a,
Psmc1, Tfb2m, Eif5, Sfxn3, Mrc2, Slc16a4, Lsm11, Psmd14, Dlat, Lst1, Apoa1, Arfgef2, Cdk10, Klk1b9, Or2b6, Depdc1a, Catsperh, Abcf1, Ebf4, Nadsyn1, Stoml2, Hypk, Arhgef10l, Grip1, Nox4,
Rsrp1, Fam193b, Il20ra, Mrnip, Rtcb, Cimap1c, Dazl, Prss53, Cldn11, Robo3, E2f7, Prss50, Pced1b, Taar2, Frmpd2, Cdk5rap3, Rrs1, Dzip3, St3gal5, Prrt1, Per2, Gbp2, Sidt1, Flt3l, Cdkn1b,
Fchsd1, 4933427D14Rik, Cttn, Cnnm1, Hbq1b, Ttc39b, Nono, Ifi208, Onecut3, Fnbp1, Rdh7, Treml2, Gpatch4, Pcdh15, Dbnl, Ifi213, Timm23, Rasa4, Phf11b, E2f8, Csnk1e, Rftn2, Ldaf1, Tmem97, Mtus2,
Gnrh1, Il23r, Drd4, Dnah5, Asb3, Ypel3, Cdrt4, Abtb1, Tas2r136, Mill1, Ccdc30, Atl3, Tmem71, Cenps, Fbxo17, Mrto4, Dld, Ddx11, Tmem221, Inpp4b, Ly86, Or10g9b, Pigw, Adam33, Acsm2,
Foxa2, Sft2d2, Hoxb3, Mill2, Hpdl, Paics, Plekha8, Pik3cd, Atp10d, Puf60, Jag2, Fam227b, Psmd2, Rdh16f2, Hsd17b7, Elmo2, Bend3, Clec2d, Btn2a2, Osbp2, Cops7b, Arhgap17, Mrpl58, Mindy4, Cdk18,
Osbpl2, Dlg4, Klk1b22, Tubb6, Or4b1b, Proca1, Sh3glb2, Vwa5a, Adcy10, Vdac2, Psmd7, Klk1b3, Max, Tsr1, Mrps35, Cd59a, Wdr86, Parp16, Otud3, Nf1, Zfp386, Banp, Brca1, Hinfp, Rabl2,
Rbm12, Lmbr1l, Zfp821, Lemd2, Ciita, Psme3, Gcsh, Zfp398, Emsy, Ubiad1, Klk1b1, Fam98a, S100a13, Trnau1ap, Stx4a, Capn3, Cavin2, Cop1, Ube3c, Tro, Actr10, Rnaset2a, Dlgap4, Cltc, Ankrd13d,
Cldn15, Klk1, Trmt10c, Snhg4, Kmt2a, Npc1l1, Prkag1, Or4f15, Klrh1, Fgf17, Evc2, Trank1, Zfp141, Trappc2, Gigyf2, Abcb11, Or4b1c, C1qbp, Rbm33, Sfpq, Piwil4, Luc7l, Bivm, Dnajb12, Ebna1bp2,
Emc3, Arl6ip4, Plaa, Cadm1, Slc25a33, Hmbox1, Chrd, Grwd1, Ppp2r2d, Clec2m, Ttc39c, Inppl1, Klk1b8, Prmt5, Ikbkb, Vps18, Fam180a, Tm9sf1, Cacnb3, Tox3, Abcf2, Mast1, Pgam1, Ubr4, Klk1b4,
Phf11c, Lyst, Trmt6, Tnfrsf25, Cd59b, Fbxo24, Vsig1, Gas6, Cdk11b, Banf2, Casp7, Lcmt2, Agtr1a, Saxo4, Fh1, Dip2a, Kmt5c, Pde7a, AI429214, Mitd1, Bglap3, Dhrs1, Stx1a, Rcc2, Spdya,
Aimp2, Mrps28, Abhd10, Klk1b24, Ccdc17, Or6c2, Gpx6, Akap8l, Mrpl3, Mov10, Tmem200b, Prelp, Cops3, Rasgrf2, Xrcc3, Rpl7l1, Ttll3, Antxrl, Psmc4, Whrn, Bst1, Atg4b, Tnfrsf8, Rad52, Epg5,
Slc6a16, Olfm4

Transcription factor: Tbx19 (T-box 19)
